Transcription factor: FOXD4L1 (forkhead box D4 like 1)
Species: Homo sapiens
Database: ChEA3, ARCHS4 co-expression library
Content: the 300 genes whose expression follows the factor's most closely across public RNA-seq samples

Co-expressed genes (300):
IGHV1OR21-1, FAM197Y4, FOXD4L4, FOXD4L5, FAM197Y3, TEX36, FAM197Y9, SMN1, RAP1GDS1, CLUHP3, CMSS1, IGHV1OR15-9, CTDSP1, ZNF644, FGF11, TMC3, EXOSC4, FAM197Y6, COA5, IGKV1OR2-118, FAM197Y8, FAM197Y7, ART4, FAM197Y2, FOXD4,
ASB4, SMN2, L3MBTL2, TBC1D27P, EIF2B2, NPY4R2, WDR20, KRT8P29, SLC9A7P1, TJAP1, PRR19, B9D2, TPTE2P2, GCH1, ITPKC, CASKP1, ADAM29, TEN1-CDK3, HNRNPCL2, PLEKHG2, MKRN9P, EIF5AL1, TUBGCP5, RPS20P21, MAPKAPK2,
POLM, EFCAB12, SLC30A2, ANKEF1, CCDC197, ZNF135, ZNF619, PPP1R13L, HMGA1P2, PGBD4, ZNF490, HCAR1, C5AR2, DRC12, PLCXD1, CACTIN, UBE2Q2P2, SNF8, ARHGAP11B, SAFB, DNASE1L2, CHCHD2P4, SERBP1P6, PURB, GUSBP8,
PDIA3P1, RNASE10, MAP3K12, TTF1, AP5Z1, SCAND2P, RGS6, TANGO6, KLC4, FZR1, NPY4R, ZC3H12A, TADA3, NUDC, TTLL10, ZNF114, CCZ1B, CD300LG, HNRNPKP4, HIF1AN, OR7D2, RMND1, CCNB3, RMDN3, SCTR,
ZNF846, ACSM2B, DPPA5P1, VWA7, UBE3C, DDX27, LTBR, RDH13, MAP7D3, SMIM35, MC5R, FUT1, HMGN2P28, PRR27, KLF2P4, SETD7, SIRT5, RABL6, NACA2, FER, WNK4, TERF2, MCPH1, RPS3AP4, MSLNL,
MRPL4, TIGD5, ELOCP33, DCAF4, SLFNL1, ZNF724, XKR9, LIPJ, ERP29P1, ZNF221, MAP1LC3C, YEATS2, STX16, PIGQ, RECQL4, ARHGAP42P4, OR6L2P, BEST2, MOSPD2, WFIKKN1, CBFA2T2, SPRED3, CAPNS1, TONSL, DENND6B,
CCDC154, HNRNPCL4, GSTO2, SIGLEC22P, OXCT2P1, ZSCAN32, DMPK, RNF225, ST3GAL2, KCNAB3, FAM227A, LRFN4, ACP4, DDA1, DMBT1L1, ZNF7, UBE2NP1, HMGB3P6, TRIM66, USP9YP27, SLC36A3, CALR, HSD3B7, H4C8, PRP4K,
SIGLEC6, TANGO2, H2AC20, NUP62, PGAM4, INGX, ETF1P2, AKT1S1, CDC42P6, CYP4F11, ATP6V0D2, PCSK5, CHFR, RPL21P135, FUT8, DNAJC28, POLE, ICOSLG, NDUFB9, RPS6KC1, TMEM165, ZNF554, H1-5, KCNMB4, PCM1,
FDX1P1, CSNK1D, H1-4, ITGAD, MFSD12, RTBDN, PLA2G4D, HAGHL, RAB5B, EBPL, SFI1, FAM107B, NQO2, CCL16, RPL21P65, SLC50A1, BRI3BP, KAZALD1, CDT1, PNPT1, RPL21P126, DCST1, LRWD1, RAB26, USP11,
NANOGP1, TSSK5P, LRRC37A6P, SLC31A1, MRPS17, RPS11, PXMP4, PAQR5, VWCE, P2RY6, ZNF500, MYO19, RRP7A, P2RY11, TRIM41, RUMY3, E4F1, GTF2H2, H2AC7, PPP1R27, H2BC17, TMEM105, CIDECP1, LENEP, HAP1,
PTPN18, XAGE5, DCUN1D2, TEX2, ALYREF, ANKFY1, MAPK12, YWHAEP1, TBP, ZNF276, CATSPER2P1, PRSS40A, MAS1, H2AC14, CHEK1, WDR73, H2AC15, POLR1A, SPATA21, FOXD4L3, SPTA1, ETFBKMT, BNIP3P28, HNRNPU, ISG20L2,
QARS, MCRIP2, XRCC3, ABCB10, TMEM167B, TPGS1, MNT, ZNF557, H2AC16, JMJD8, TRIM10, TOR3A, ZNF446, ZNF385A, GVQW1, TMEM154, ASTL, MTO1, SCML2, EME2, TRIM65, MRPL44, ALAD, GPR35, RPA2P2
